# sialuria

Organism: Xenopus tropicalis
Source: Alliance of Genome Resources disease annotations
Evidence codes: IEA electronic annotation

A lysosomal storage disease characterized by increased sialic acid in the urine.

Associated genes (2):
- gne (glucosamine (UDP-N-acetyl)-2-epimerase/N-acetylmannosamine kinase): implicated via orthology, IEA based on GNE (Hsa)
- slc17a5 (solute carrier family 17 member 5): implicated via orthology, IEA based on SLC17A5 (Hsa), Slc17a5 (Mmu)

Identifier: DOID:3659
Synonyms: Finnish Type Sialuria; Finnish type sialurias; NSD; Salla Disease; SD; Sialic Acid Storage Disease
Parent terms: is a Lysosomal Storage Diseases, Nervous System
